Organism: Mus musculus
Source: miEAA, miRBase Seed family mature

microRNAs (1):
- mmu-miR-7084-3p

microRNA set: CCUCUGA
